Organism: Gallus gallus
Source: Gene Ontology annotations
Aspect: biological process
Evidence codes: IBA biological aspect of ancestor; IEA electronic annotation

Genes annotated directly (5):
- TOPBP1 (topoisomerase (DNA) II binding protein 1): involved in, IBA
- GINS3 (GINS complex subunit 3): involved in, IBA
- NOC3L: involved in, IBA
- MCM10: involved in, IEA; IBA
- CDC6 (cell division cycle 6): involved in, IEA; IBA

Genes annotated directly: involved in, IEA (8):
- CDC45 (cell division cycle 45)
- MCM2 (minichromosome maintenance complex component 2)
- MCM3 (minichromosome maintenance complex component 3)
- MCM4 (minichromosome maintenance complex component 4)
- MCM5 (minichromosome maintenance complex component 5)
- MCM6 (minichromosome maintenance complex component 6)
- POLA1 (DNA polymerase alpha 1, catalytic subunit)
- PRIM1 (primase (DNA) subunit 1)

Genes annotated directly: involved in, IBA; IEA (8):
CC2D1B, ORC2, ORC3, ORC4, ORC5, ORC6, POLA2, PRIM2

Further genes annotated to more specific terms (1):
- CDT1

GO term: DNA replication initiation
The process in which DNA-dependent DNA replication is started; it begins when specific sequences, known as origins of replication, are recognized and bound by the origin recognition complex, followed by DNA unwinding.
Identifier: GO:0006270
Synonyms: DNA-dependent DNA replication initiation
Parent terms: is a DNA metabolic process; part of DNA-templated DNA replication
Child terms with annotated genes: cell cycle DNA replication initiation (5)
